Organism: Drosophila melanogaster
Source: Gene Ontology annotations
Aspect: biological process
Evidence codes: IBA biological aspect of ancestor; IDA direct assay; IGI genetic interaction; IMP mutant phenotype

Genes annotated directly (40):
- AdamTS-B (ADAM metallopeptidase with thrombospondin type 1 motif B): involved in, IGI with Ras85D PMID:22595244; IGI with vn, Krn PMID:22595244; IGI with spi, Krn PMID:22595244
- aos (argos): involved in, IMP PMID:10226010; IMP PMID:10570469; IDA PMID:10652272; IDA PMID:10688656; 11 more
- CanA1 (Calcineurin A1): involved in, IGI with Egfr PMID:12019233
- Cbl (Cbl proto-oncogene): involved in, IGI with sev PMID:10918586; IMP PMID:11051547; IMP PMID:16844358; IMP PMID:18197257; 5 more
- CG33543 (uncharacterized protein): involved in, IGI with Fas2, fipi PMID:39705210
- CG6051 (uncharacterized protein): involved in, IBA
- ed (echinoid): involved in, IMP PMID:11171342; IMP PMID:12835388; IMP PMID:12835389
- edl (ETS-domain lacking): involved in, IMP PMID:12874129; IGI with aop PMID:15511639; IGI with pnt PMID:29869981
- Egfrap (EGFR adaptor protein): involved in, IGI with Ras85D, Egfr PMID:34411095
- Fas2 (Fasciclin 2): involved in, IGI with Egfr PMID:19141676; IGI with aos PMID:19141676; IGI with sty PMID:19141676; IGI with fipi, CG33543 PMID:39705210
- fipi (factor of interpulse interval): involved in, IGI with Fas2, CG33543 PMID:39705210
- Graf (GTPase regulator associated with FAK): involved in, IMP (has input Egfr) PMID:28993397
- Gug (Grunge): involved in, IGI with rl PMID:16445904; IGI with aos PMID:16445904; IGI with rho PMID:16445904
- hppy (happyhour): involved in, IGI with aop PMID:19464045; IGI with Egfr PMID:19464045
- kek1 (kekkon 1): involved in, IGI with grk PMID:10102272; IGI with Egfr PMID:10102272; IMP PMID:10102272; IMP PMID:11141565; 5 more
- kek4 (kekkon 4): involved in, IBA
- mir-124 (mir-124 stem loop): involved in, IMP PMID:38512963
- mir-279 (mir-279 stem loop): involved in, IGI with aos, mir-996 PMID:29540498
- mir-8 (mir-8 stem loop): involved in, IGI with spi PMID:24139822
- mir-996 (mir-996 stem loop): involved in, IGI with aos, mir-279 PMID:29540498
- Mkp3 (Mitogen-activated protein kinase phosphatase 3): involved in, IGI with rl PMID:12810595; IGI with rl PMID:15704110; IGI with rl PMID:24348264
- Pi3K68D (Phosphatidylinositol 3-kinase 68D): involved in, IGI with Egfr PMID:14701751; IGI with aos PMID:14701751
- Pten (Phosphatase and tensin homolog): involved in, IMP PMID:35468055
- Ptp10D (Protein tyrosine phosphatase 10D): involved in, IGI with Egfr PMID:19675131; IGI with Ptp4E PMID:23213447
- Ptp4E (Protein tyrosine phosphatase 4E): involved in, IGI with Egfr PMID:19675131; IGI with Ptp10D PMID:23213447
- Ptp61F (Protein tyrosine phosphatase 61F): involved in, IGI with Egfr PMID:24752400; IGI with Egfr PMID:28544778
- Ptpmeg (Protein tyrosine phosphatase Meg): involved in, IGI with Ras85D PMID:25263444; IGI with Egfr PMID:25263444; IMP PMID:25263444
- pum (pumilio): involved in, IMP PMID:22514614
- PVRAP (PVR adaptor protein): involved in, IGI with Ras85D, Egfrap PMID:34411095
- RasGAP1 (Ras GTPase activating protein 1): involved in, IGI with Cbl PMID:10918586; IGI with Egfr, rho, drk PMID:12529440; IMP PMID:22242005
- rho-5 (rhomboid-5): involved in, IGI with Egfr PMID:21439629; IGI with aos PMID:21439629; IGI with spi PMID:21439629; IGI with sty PMID:21439629; 1 more
- RhoGAP5A (Rho GTPase activating protein at 5A): involved in, IGI with Egfr PMID:17438281
- sl (small wing): involved in, IGI with Egfr PMID:22132213; IGI with Egfr PMID:9811587
- Socs36E (Suppressor of cytokine signaling at 36E): involved in, IMP PMID:12101419; IMP PMID:22802531
- Src42A (Src oncogene at 42A): involved in, IGI with Sos, Ras85D PMID:10075855
- sty (sprouty): involved in, IGI with Egfr PMID:10089881; IGI with aos PMID:10089881; IGI with aos PMID:10226010; IMP PMID:10226010; 4 more
- Sulf1 (Sulfated): involved in, IGI with Sulf1 PMID:22595244
- tay (tay bridge): involved in, IGI with Egfr PMID:24348264; IMP PMID:24348264
- tum (tumbleweed): involved in, IMP PMID:11076763
- Vav (Vav guanine nucleotide exchange factor): involved in, IMP PMID:25813543

GO term: negative regulation of epidermal growth factor receptor signaling pathway
Any process that stops, prevents, or reduces the frequency, rate or extent of epidermal growth factor receptor signaling pathway activity.
Identifier: GO:0042059
Synonyms: down regulation of epidermal growth factor receptor signaling pathway; down-regulation of epidermal growth factor receptor signaling pathway; downregulation of epidermal growth factor receptor signaling pathway; negative regulation of EGF receptor signaling pathway; negative regulation of EGF receptor signalling pathway; negative regulation of EGFR signaling pathway
Parent terms: is a regulation of epidermal growth factor receptor signaling pathway; is a negative regulation of ERBB signaling pathway
Regulates: negatively regulates epidermal growth factor receptor signaling pathway
